# ketoprofen CTD 00006192

Organism: Homo sapiens
Source: Enrichr library DSigDB
Set type: genes related to a drug: targets, kinase assay hits, perturbation signatures and literature links
Resource: http://tanlab.ucdenver.edu/DSigDB/DSigDBv1.0/

Genes (25):
- SLC22A7 (solute carrier family 22 member 7)
- UGT1A9 (UDP glucuronosyltransferase family 1 member A9)
- GCLM (glutamate-cysteine ligase modifier subunit)
- UGT1A6 (UDP glucuronosyltransferase family 1 member A6)
- SLC22A6 (solute carrier family 22 member 6)
- ALB (albumin)
- GCLC (glutamate-cysteine ligase catalytic subunit)
- PMP22 (peripheral myelin protein 22)
- NGFR (nerve growth factor receptor)
- UGT2B4 (UDP glucuronosyltransferase family 2 member B4)
- UGT1A10 (UDP glucuronosyltransferase family 1 member A10)
- SELL (selectin L)
- CFTR (CF transmembrane conductance regulator)
- SLC22A11 (solute carrier family 22 member 11)
- UGT1A3 (UDP glucuronosyltransferase family 1 member A3)
- UGT1A4 (UDP glucuronosyltransferase family 1 member A4)
- GOPC (golgi associated PDZ and coiled-coil motif containing)
- SLC22A1 (solute carrier family 22 member 1)
- REN (renin)
- PTGS2 (prostaglandin-endoperoxide synthase 2)
- UGT1A1 (UDP glucuronosyltransferase family 1 member A1)
- UGT2B7 (UDP glucuronosyltransferase family 2 member B7)
- SLCO2A1 (solute carrier organic anion transporter family member 2A1)
- ABCB1 (ATP binding cassette subfamily B member 1)
- SLC22A9 (solute carrier family 22 member 9)
